Organism: Caenorhabditis elegans
Source: Gene Ontology annotations
Aspect: biological process
Evidence codes: IEA electronic annotation

Genes annotated directly (1):
- clec-78 (C-type LECtin): involved in, IEA

GO term: compound eye development
The process whose specific outcome is the progression of the compound eye over time, from its formation to the mature structure. The compound eye is an organ of sight that contains multiple repeating units, often arranged hexagonally. Each unit has its own lens and photoreceptor cell(s) and can generate either a single pixelated image or multiple images, per eye.
Identifier: GO:0048749
Synonyms: insect-type retina development
Parent terms: is a eye development
